ginsenoside Rd
Homo sapiens, Harmonizome dataset CTD Gene-Chemical Interactions

A ginsenoside found in Panax ginseng and Panax japonicus var. major that is (20S)-ginsenoside Rg3 in which the hydroxy group at position 20 has been converted to its beta-D-glucopyranoside. (Chemical Entities of Biological Interest Ontology, CHEBI_67988)

Link: http://ctdbase.org/detail.go?type=chem&acc=C049863
Set type: chemical
Association: gene-chemical associations by manual literature curation
Measurement: association by literature curation

Genes (8):
- AKT1 (AKT serine/threonine kinase 1)
- CAT (catalase)
- CHAT (choline O-acetyltransferase)
- LPL (lipoprotein lipase)
- MAP2 (microtubule associated protein 2)
- MAPK1 (mitogen-activated protein kinase 1)
- MAPK3 (mitogen-activated protein kinase 3)
- NGFR (nerve growth factor receptor)
